Gene set: regulation of mitotic cell cycle (GO:0007346)
Species: Caenorhabditis elegans
Database: WormEnrichr library GO Biological Process GeneRIF Predicted zscore
Set type: genes predicted for the term from their co-expression with genes already linked to it

Genes (200):
abi-1, act-2, ani-1, apr-1, ari-1.4, athp-1, brf-1, C08F8.3, C27D9.1, C49F5.6, C50B6.3, C50E3.5, C50F2.2, cbd-1, cdc-25.1, cdt-2, ced-3, cey-2, cgh-1, chs-1, citk-2, cpb-3, cpg-1, crml-1, cye-1,
cyk-4, czw-1, D1044.6, deps-1, dgtr-1, dna-2, dnj-5, dnsn-1, drp-1, drsh-1, dscc-1, dsh-2, duo-3, dut-1, ect-2, efl-1, egg-1, egg-2, egg-3, ergo-1, F23D12.2, F26G1.1, F31F6.1, F31F6.2, F31F6.3,
F33E11.3, F40F8.11, F41G3.6, F46B6.5, F54E12.2, F56C9.6, gla-3, gld-3, glp-1, gon-14, gon-4, gsox-1, gyg-2, H04D03.2, hat-1, hcp-1, hcp-4, him-1, him-17, hira-1, hpo-40, hrde-1, hsr-9, icp-1, ifet-1,
ima-1, ima-2, imb-2, isw-1, K09E3.7, K12D12.5, klc-1, klp-19, lex-1, lin-54, lotr-1, marc-3, mbtr-1, mcm-10, mcm-2, mcm-3, mcm-4, mcm-7, meg-1, meg-2, meg-3, meg-4, mel-28, memi-1, memi-2,
memi-3, mes-1, mes-4, mex-1, mex-5, mex-6, mip-1, mip-2, mre-11, mrp-4, msh-6, mut-7, nasp-2, nefr-1, nemp-1, nmy-2, nos-1, npp-10, npp-14, npp-3, npp-7, npp-8, npp-9, ntl-2.2, oma-2,
oops-1, orc-1, orc-4, pash-1, patr-1, pgap-1, picc-1, pig-1, plk-1, pold-1, pole-1, pqn-59, puf-11, puf-3, puf-5, puf-6, puf-7, pup-2, R04D3.3, R119.1, rcor-1, rga-3, rif-1.1, rme-2, rmh-1,
rnp-8, rnr-1, samp-1, scc-1, sep-1, sin-3, smc-4, smc-6, snpc-1.2, snpc-4, spd-2, spn-4, spt-16, sqv-5, srgp-1, sumv-1, sun-1, T05F1.2, T07C4.3, T19B4.5, T24D1.2, tbc-2, tbcd-1, tcab-1, tim-1,
trcs-2, ubq-1, ufd-3, ulp-2, unc-71, usip-1, usp28, W03C9.2, W04A8.6, W06B4.1, wago-1, wdr-5.3, wee-1.3, xnd-1, Y24F12A.1, Y43E12A.3, Y48G1C.8, Y57A10A.31, Y77E11A.7, zen-4, zif-1, ztf-20, zwl-1, zyg-12, zyg-9
